hsa-miR-4723-5p
Homo sapiens, Harmonizome dataset TargetScan Predicted Nonconserved microRNA Targets

Link: http://www.targetscan.org/cgi-bin/targetscan/vert_70/targetscan.cgi?mirg=hsa-miR-4723-5p
Set type: microRNA
Association: target gene-microRNA associations predicted using nonconserved miRNA seed sequences
Measurement: association by computational motif search

Genes (648):
ZNF343, PRR23A, CNOT1, SLC9A8, SPIN3, GTPBP10, TNFSF12, SLC6A17, RERG, OBP2B, OBP2A, ZFC3H1, PRPF38A, METTL9, PTHLH, RBM23, CA13, WNK4, PPM1E, SPRR1B, DIRAS2, PCDHB11, OAS2, FADS2, PRND,
PNMA1, CD1C, MYL12A, EXOSC3, NOC2L, TTC39B, CRISP2, ZSCAN5B, AFAP1, TUBA8, CPLX3, KASH5, KRT1, LURAP1, ADRA1A, TIMM23, MRPS27, TSGA10, DYSF, SPTAN1, OTOR, C6orf141, LRRC28, PVALB, GLDN,
FBXO43, BARHL2, NDRG2, GPR12, SERPINB7, CNKSR1, PPP4R3A, HHLA2, CCDC169, FOXC1, ADORA3, RRAS, GRPEL1, LDHD, TCAF1, PRC1, KCNH4, TMEM198, OLFML1, PACS1, LCE1B, ODF4, IL17C, GRHL2, DGLUCY,
DNAJC14, CAMSAP3, ACSL5, DYRK1A, CNST, TTLL6, NUTM2A, CSF1R, C9orf57, CYTH2, RSU1, EFTUD2, CPS1, PLVAP, MEAF6, NSG2, AIF1, DPF1, NR1D1, FBXO11, SLC16A11, LRRC59, RBMS3, DNAL1, LHFPL2,
RUMY4, OSBPL5, GLMP, LPIN3, ZNF589, PAX9, HOXB4, GGT7, KNDC1, PSAP, CADM4, NOL10, ARHGAP23, ASPH, ARRB2, CCL8, ST13, CNTNAP1, CNDP1, ZNF446, NECTIN2, ATAD3C, BAAT, RAD9B, MAP7D1,
SLC4A2, HMX2, PBLD, TPD52L3, RUMY2, CES4A, CARMIL3, IDH3B, CHPF, GPN1, CAMKK2, AUP1, RIC8A, DELEC1, SEC31B, CRHR1, TMEM268, L1TD1, GBP4, CALB2, ZNF578, NAT16, MRRF, LRRN2, SCRN3,
SLC28A1, NAA50, BMP6, PIK3R2, PRELP, EEFSEC, DNAAF4, SLC17A7, ARX, RUNDC3A, ZNF385B, MOCS3, LAMP5, PGAM2, TCOF1, DYNLRB1, COL1A2, RECQL5, MAPK1IP1L, ID1, SLC39A1, TAGLN2, NEBL, C1QTNF1, RUSF1,
CXADR, ZNF691, ZNF496, FOXP4, SCUBE3, COL9A2, TTLL3, KAT2A, RPP25, FBXO2, POU2AF1, CLDN9, ZMIZ2, NKAIN4, MED19, LRRC52, M6PR, NREP, ZDHHC15, BBS1, NKAIN1, STOML3, KCNK3, PRKACA, HIF3A,
GYPC, C10orf71, FAM234A, TNNI1, TGM3, EPM2A, MTHFR, EN1, GMIP, NMUR1, SLC25A28, SLC8A1, HEXA, TIE1, HP1BP3, GANAB, DAB2IP, FXYD5, LAMC3, PRR5L, CBLN1, PNPLA6, SCAF11, KRTAP10-10, ANKRD52,
TMEM119, SLFN13, SLFN11, FAM107A, TCP11L1, APLNR, SYPL2, MAPDA, TIGD6, ARF5, SLC25A17, TBP, CASP10, DHH, SNX30, CDK2AP2, CALR, MOCS2, TMEM54, ATCAY, PLA2G6, DENND3, ADAP2, FKBP8, INAVA,
WNT1, MEPCE, GPC4, ZBTB7B, HPGDS, SERP2, MOB3A, TBXA2R, ASMTL, WIZ, GPR108, USP7, ATG4C, DPH2, LDLRAD3, SNRNP70, STAC2, ZNF497, MDK, FAAH, MAT1A, ILRUN, MUC20, TSSK1B, TRAPPC9,
FAM110A, IFRD2, SUV39H1, ARHGEF4, ANKLE1, NDRG3, APPL2, PARP9, NUAK2, H1-10, TSPAN33, IGSF11, LSS, ACTR1A, AIG1, GRIK5, STK11, SH3BGRL3, KCNK17, CSTF1, CCDC142, SCRN2, ARHGAP1, CYP2B6, SBNO2,
VAMP2, DEF8, CEACAM16, MYO9B, BIRC2, HR, MPZ, VEPH1, ZYX, PTPRO, PCYT1B, ZNF648, SORBS2, KLHL24, NCOR2, ADAM33, CES3, CD40LG, ZNF275, PNMA8A, DNASE1L1, MAP4K1, TMEM132E-DT, CRTC1, PALD1,
IL1RN, CPNE2, TNNT2, SF3A2, STRADA, DYRK1B, PACSIN2, RNF216, DLX4, SRGAP2, FBXL2, ADRB3, TMPRSS11D, SCARA3, SH2B1, NALF2, DOHH, SLC38A3, COQ4, ZNRF2, CTNND1, SCML2, CERCAM, SASS6, UBAP2L,
JUN, MAP4K2, VPS37B, NONO, ABTB2, IL33R, CDHR5, SPOP, MAP2K3, UBQLN4, SPR, SORBS3, PFAS, GALNS, AOC1, RTL10, KCNMB1, TTC31, SLC9A1, PGAP6, DIRAS1, GOLGB1, GNB3, CAV3, OLFM4,
SH3TC2, CCBE1, NHERF1, SULF2, SIPA1L3, AGTRAP, CAPN11, IHH, UBQLN1, PTPRA, CLDN2, SLC7A8, GOLGA6L1, ZSWIM3, UQCC1, CD80, CFAP77, BCL2L1, SIX3, STK32B, GOLGA6L6, SERF2, DDX23, GPI, ZNF195,
BCAM, MAP1A, ATP4A, ABCG4, TDRKH, BTG2, SREBF1, COA4, KCNJ5-AS1, SLC4A1, IKZF4, ZFP36, CD3E, KMT5C, C5AR1, SLC25A18, RIMS4, STBD1, PCSK2, MAPK9, RHBDF2, WFS1, BCL6, FPGS, STMN3,
TTYH3, TFAP2B, DACT3, BMP1, MAP2K4, HSPB8, ABCF2, ZNF524, B3GNT8, INTS3, AP2M1, GATAD2A, TBC1D10B, DIPK2B, TSPEAR, UNC93B1, IL36RN, AGPAT2, ENTPD2, KLHL18, KIF3C, METAP1, SPC25, ATN1, GPSM1,
DDA1, ZNF81, WNT7A, NDE1, MYO18A, TCP10L2, LRRC38, RNASEH2C, MIDN, RNASE13, MAVS, SCP2, CPT1B, P3H2, PLAAT4, ZC3H3, SIRPB1, ZFP3, KLHL3, PEDS1-UBE2V1, NUTM2G, KIF16B, H2AJ, MAGT1, SLC22A12,
ABTB3, GAS7, IFNLR1, PLA2G2F, UBXN7, TAF9B, TYW5, SNX20, DTD1, SLAMF8, PDSS2, AFDN, STPG4, INSM1, PPP2R2C, PBX2, SGCD, ARHGAP39, PADI3, CTDSP1, SLC27A4, PTPA, XKR8, PNCK, CALML3,
UBE2V1, NTSR1, PRDX2, RALY, KCNH2, SOX13, SLC25A45, RXRB, MYO9A, PHOSPHO1, STARD10, ZDHHC1, NFATC4, SARM1, CXCL16, ITGA3, FOXE1, CENPP, UNC13A, IL27RA, LRRK1, NLN, TDG, PDK1, CHRNB2,
TEX22, SUMF2, COTL1, ACACA, TRAF4, MTAP, CD74, PPP5C, LSAMP, TCF7, POP4, EIF5AL1, CCDC102B, FKTN, CAMKK1, MED29, TP73, SRF, SLC68A1, DMBT1, ADIPOQ, ZNF385A, JPH4, POMC, DOC2A,
IRF2BPL, DNM1, LMNB2, ANKRD26, TENT4A, ZNF561-AS1, AMD1, CDH22, PAIP2B, MICU3, ISM2, MAD2L2, GLP1R, CDYL2, CHRNA4, ADAMTSL4, KCTD12, TRAF7, RNF212, GTPBP2, MUSTN1, RBFOX2, XRCC3, MYOD1, VAT1L,
SLC48A1, EREG, ETFBKMT, TRABD, NHLH1, CDR2L, AJUBA, SDHAF1, CABP4, ATG13, FSTL4, PEAR1, CTU1, DPYSL5, DUSP10, SLC24A3, DVL3, FOXP3, ZNF579, FAAP20, CNN1, ELOA, PLXND1, RARA, STIMATE-MUSTN1,
CELF6, JADE3, ARHGDIA, BCL9L, CLSTN1, SNAI3, COL11A2, ZNF585B, ELK1, MAP2K6, SELPLG, CABP7, ERMN, MTCH2, NHERF2, STAT2, CALM3, PCNX2, TMEM200B, MTSS2, FOSL2, ENKUR, LRP2BP, C16orf82, PSMD3,
CNGA2, PYGB, MMP14, CCDC71L, PRMT2IP, SH3GLB2, ANKRD24, CALD1, AP3D1, PAK4, HDAC7, TTBK1, CBX6, R3HDM4, RAB35, FGFRL1, GJB4, MFN2, CSF2RB, GNAT1, SYNC, EPS8L2, PPHLN1
